# WP1251 metapathway biotransformation

Organism: Mus musculus
Source: miEAA, miRWalk Pathways mature

microRNAs (19):
mmu-miR-301b-3p, mmu-miR-34b-5p, mmu-miR-297a-5p, mmu-miR-24-3p, mmu-let-7b-5p, mmu-miR-149-5p, mmu-miR-362-5p, mmu-miR-19b-3p, mmu-miR-136-5p, mmu-miR-503-5p, mmu-miR-26a-5p, mmu-miR-7b-5p, mmu-miR-9-5p, mmu-miR-15a-5p, mmu-miR-181a-5p, mmu-miR-124-3p, mmu-miR-96-5p, mmu-miR-340-5p, mmu-miR-324-3p
